Organism: Mus musculus
Source: Gene Ontology annotations
Aspect: biological process
Evidence codes: IBA biological aspect of ancestor; IDA direct assay; IEA electronic annotation; IGI genetic interaction; IMP mutant phenotype; ISO sequence orthology; ISS sequence or structural similarity

Genes annotated directly (13):
- Mical1 (microtubule associated monooxygenase, calponin and LIM domain containing 1): involved in, IDA PMID:23911929; ISS; IBA; IEA; 1 more
- Dstn (destrin): involved in, IDA PMID:11809832; IEA; IBA; ISO
- Aqp2 (aquaporin 2): involved in, ISO
- Ppp1r9b (protein phosphatase 1, regulatory subunit 9B): involved in, IEA
- Gsn (gelsolin): involved in, IMP (occurs in cardiac muscle cell; part of response to muscle stretch) PMID:30568254; ISO; IEA
- Twf2 (twinfilin actin binding protein 2): involved in, IBA
- Vil1 (villin 1): involved in, ISS; IEA; ISO
- Mical3 (microtubule associated monooxygenase, calponin and LIM domain containing 3): involved in, ISS; IBA; IEA; ISO
- Twf1 (twinfilin actin binding protein 1): involved in, IBA
- Mical2 (microtubule associated monooxygenase, calponin and LIM domain containing 2): involved in, IDA PMID:23911929; ISS; IBA; IEA; 1 more
- Cfl2 (cofilin 2, muscle): acts upstream of or within, IDA PMID:24840128; IGI with Wdr1 PMID:24840128 | involved in, IDA PMID:11809832; IEA; IBA; ISO
- Wdr1 (WD repeat domain 1): involved in, IBA
- Cfl1 (cofilin 1, non-muscle): involved in, IDA PMID:11809832; IEA; IBA; ISO

GO term: actin filament depolymerization
Disassembly of actin filaments by the removal of actin monomers from a filament.
Identifier: GO:0030042
Synonyms: actin depolymerization
Parent terms: is a actin polymerization or depolymerization; is a protein depolymerization
